# nuclear exosome focus

Organism: Nakaseomyces glabratus CBS 138
Source: Gene Ontology annotations
Aspect: cellular component
Evidence codes: IEA electronic annotation

An nuclear body involved in nuclear mRNA surveilllance. Contains at least Mmi1, or an ortholog of it, and the nuclear exosome.

Genes annotated directly: located in, IEA (4):
- CAGL0J02200g
- CAGL0H04411g
- CAGL0L02277g
- CAGL0E02585g

Identifier: GO:1990251
Synonyms: Mmi1 nuclear focus
Parent terms: is a nuclear body
